Phenotype: dorsal-ventral compartment boundary of the wing disc
Species: Drosophila melanogaster
Database: FlyBase phenotype annotations (phenotypic class, or the anatomical structure affected)
Description: A compartment boundary that divides the wing pouch into dorsal and ventral compartments. This boundary corresponds to the wing margin in the adult. It arises during the third instar stage.
Identifier: FBbt:00007643
Parent terms: is a dorsal-ventral compartment boundary of imaginal disc; part of wing disc

Genes whose perturbation gives this phenotype (5):
- capt (capulet): capt<E636> (cell non-autonomous) PMID:16049109
- ct (cut): ct<C145> (somatic clone, third instar larval stage) PMID:21795284; ct<6> (third instar larval stage) PMID:21795284
- Delta (delta): Delta<RevF10> PMID:11740942
- N (Notch): N<l1N-ts1> (third instar larval stage, temperature conditional) PMID:21795284; N<l1N-ts1> (heat sensitive) PMID:16049109; N<55e11> (somatic clone) PMID:10519549
- neur (neuralized): neur<1> PMID:11740942
